ccl26
Homo sapiens, Harmonizome dataset GeneRIF Biological Term Annotations

chemokine (C-C motif) ligand 26. This gene is one of two Cys-Cys (CC) cytokine genes clustered on the q arm of chromosome 7. Cytokines are a family of secreted proteins involved in immunoregulatory and inflammatory processes. The CC cytokines are proteins characterized by two adjacent cysteines. The cytokine encoded by this gene displays chemotactic activity for normal peripheral blood eosinophils and basophils. The product of this gene is one of three related chemokines that specifically activate chemokine receptor CCR3. This chemokine may contribute to the eosinophil accumulation in atopic diseases. [provided by RefSeq, Jul 2008] (NCBI Entrez Gene Database, 10344)

Set type: biological term
Association: gene-biological term associations from literature-supported statements describing functions of genes
Measurement: association by literature curation

Genes (17):
JAK1, TNF, CCL26, CXCL8, CX3CR1, JAK2, IL1B, STAT6, IL6, IFNG, CCL1, IL4, IL4R, CCL11, LOXL2, CCL2, CCL24
